Disease: antithrombin III deficiency
Species: Homo sapiens
Database: Alliance of Genome Resources disease annotations
Description: A thrombophilia that is characterized by the tendency to form clots in the veins.
Identifier: DOID:3755
Synonyms: antithrombin 3 deficiencies; Antithrombin 3 Deficiency; ANTITHROMBIN DEFICIENCY; Antithrombin III Deficiencies; AT3D; AT III deficiency
Parent terms: is a autosomal dominant disease; is a autosomal recessive disease; is a thrombophilia; is a blood protein disease; is a Inherited Blood Coagulation Disease
Evidence codes: IAGP association of genotype and phenotype; IEA electronic annotation

Associated genes (1):
- SERPINC1 (serpin family C member 1): implicated, IAGP PMID:3162535; IAGP | implicated via orthology, IEA based on Serpinc1 (Mmu)
